Organism: Homo sapiens
Source: Enrichr library BioPlex 2017
Set type: proteins that physically interact with the named protein or belong to its complex
Resource: http://bioplex.hms.harvard.edu/

Genes (11):
- STOM (stomatin)
- SMAD5 (SMAD family member 5)
- CSNK1A1 (casein kinase 1 alpha 1)
- CKAP4 (cytoskeleton associated protein 4)
- NDUFV3 (NADH:ubiquinone oxidoreductase subunit V3)
- CSNK1D (casein kinase 1 delta)
- NDUFA7 (NADH:ubiquinone oxidoreductase subunit A7)
- NSUN4 (NOP2/Sun RNA methyltransferase 4)
- CSNK1E (casein kinase 1 epsilon)
- SPCS1 (signal peptidase complex subunit 1)
- HSPA8 (heat shock protein family A (Hsp70) member 8)

Gene list: C7orf45
